chaperone mediated autophagy pathway
Homo sapiens, Rat Genome Database Pathway Ontology annotations

Chaperone-mediated autophagy is a specific and selective pathway whereby chaperone complexes recognize substrates bearing a recognition sequence forming a chaperone/substrate complex recognized by translocators.

Identifier: PW:0002401
Parent terms: is a cellular autophagy pathway
Evidence codes: TAS traceable author statement

Genes annotated directly (12):
- CTSD (cathepsin D): TAS PMID:24323530; TAS PMID:25766616
- HSP90AA1 (heat shock protein 90 alpha family class A member 1): TAS PMID:25724482
- CTSB (cathepsin B): TAS PMID:24323530
- CTSL (cathepsin L): TAS PMID:24323530
- BAG1 (BAG cochaperone 1): TAS PMID:25724482
- GFAP (glial fibrillary acidic protein): TAS PMID:24281265; TAS PMID:25724482
- ST13 (ST13 Hsp70 interacting protein): TAS PMID:25724482
- HSPA8 (heat shock protein family A (Hsp70) member 8): TAS PMID:24281265; TAS PMID:25724482
- LAMP2 (lysosome associated membrane protein 2): TAS PMID:24281265; TAS PMID:25724482
- STIP1 (stress induced phosphoprotein 1): TAS PMID:25724482
- DNAJB1 (DnaJ heat shock protein family (Hsp40) member B1): TAS PMID:25724482
- EEF1A1 (eukaryotic translation elongation factor 1 alpha 1): TAS PMID:24281265; TAS PMID:25724482
